Organism: Homo sapiens
Source: Harmonizome
Statements describing functions of genes distilled from biomedical publications

CCL18, HLA-DRB1, TLR4, VEGFA (periaortitis)
AIRE, AR, DRD4, FMR1, PTGS2, STAT3 (saw)
ADM, MTHFR, NOS3, UTS2 (erection)
NFKB1, PIAS4, TOPORS (staty)
APEX1, XRCC5 (drpap)
PCNA, POLD3 (serine458)
FRMD6, HEXA, HEXB, HHEX, PAX8, SLC2A1 (hex)
TRADD, TRAF1 (sxxed)
BMP2, BMP4, BMP7 (sfm)
ABCB1, CAV1, CCND1, EPAS1, IGF1R, KDR (marrows)
CADM1, CDKN2A, MKI67, SDC1 (ameloblastic)
RIPK1, TNFRSF1A, TRADD (p367a)
AURKA, FADD, PLK1 (s203a)
EIF2AK2, MPG, OGG1, SLC29A1, SLC29A2 (nucleobase)
C3, C5, C5AR1, C5AR2 (c5l2)
ABCB1, CYP2D6, HTR3A, HTR3B, ITPR1, SLC6A4 (ondansetron)
ESR1, FBN1, SEMA4D, VDR (acetabular)
MYF5, MYF6, MYOD1 (mrf4)
VEGFC, WT1 (lymphangioma)
NOS3, XDH (rarefaction)
CPSF4, EIF2AK2, ISG15, RNASEL, SUMO1 (ns1a)
APLF, CHFR, XRCC5 (aplf; aprataxin and PNKP like factor. C2ORF13 is a component of the cellular response to chromosomal DNA single- and double-strand breaks (Iles et al., 2007 [PubMed 17353262]).[supplied by OMIM, Mar 2008] (NCBI Entrez Gene Database, 200558))
LASP1, PRKG2 (cgk)
AICDA, IWS1, PAAF1, SETD2, SUPT6H (spt6)
GATA6, NKX2-5, NKX2-6, PLXND1 (truncus)
BDNF, HTR2A, SLC6A4 (introversion)
BCHE, SLC47A1, SLC47A2 (tetraethylammonium; A quaternary ammonium ion that has formula C8H20N. (Chemical Entities of Biological Interest Ontology, CHEBI_44296))
CNR1, PDE3A (org)
BDKRB2, HTR2A, MRC1, PDHA1 (triceps)
MUC1, MUC2, MUC5AC (histiocytoid)

Collection: GeneRIF Biological Term Annotations
